Cucumis zeyherii: curated Gene Ontology annotations
Source: UniProt-GOA
Evidence codes: ISS sequence or structural similarity

defense response to virus (biological process, GO:0051607)
- eIF4E (Eukaryotic translation initiation factor 4E-1): involved in, ISS

translational initiation (biological process, GO:0006413)
- eIF4E: involved in, ISS

cytoplasm (cellular component, GO:0005737)
- eIF4E: located in, ISS

nucleus (cellular component, GO:0005634)
- eIF4E: located in, ISS

RNA binding (molecular function, GO:0003723)
- eIF4E: enables, ISS

translation initiation factor activity (molecular function, GO:0003743)
- eIF4E: enables, ISS
